Leukemia_Andersson05_22genes
Homo sapiens, GeneSigDB

Table S13 Table showing the genes identified by discriminatory analysis comparing AMLs with or without MLL rearrangements (P 0.002) *Value from discriminatory analysis  a high value indicates a high correlation with the corresponding class 2.
#The plus (+) sign indicates upregulation in AMLs without MLL-rearrangements  and the minus (-) sign indicates upregulation in cell lines with MLL.

Tissue: Leukemia
Study organism: Human
Platform: Custom cDNA Array
Source paper: PMID 15843827, TableS131

Genes (19):
- HAL (histidine ammonia-lyase)
- CST3 (cystatin C)
- ALS2 (alsin Rho guanine nucleotide exchange factor ALS2)
- ACTN4 (actinin alpha 4)
- PBX3 (PBX homeobox 3)
- EVI2B (ecotropic viral integration site 2B)
- AHNAK (AHNAK nucleoprotein)
- CPLX1 (complexin 1)
- PRDX5 (peroxiredoxin 5)
- AKR7A2 (aldo-keto reductase family 7 member A2)
- IL2RG (interleukin 2 receptor subunit gamma)
- AL109749.1
- PLOD2 (procollagen-lysine,2-oxoglutarate 5-dioxygenase 2)
- CPM (carboxypeptidase M)
- CCND2 (cyclin D2)
- TM7SF3 (transmembrane 7 superfamily member 3)
- CD68 (CD68 molecule)
- SERINC1 (serine incorporator 1)
- LRRC8C (leucine rich repeat containing 8 VRAC subunit C)
